vitamin B12 deficiency
Homo sapiens, Alliance of Genome Resources disease annotations

A vitamin metabolic disorder that results from low blood levels of vitamin B12.

Identifier: DOID:0050731
Synonyms: cobalamin deficiency; hypocobalaminemia; vitamin B12 deficiencies
Parent terms: is a vitamin metabolic disorder; is a Vitamin B Deficiency
Child terms with annotated genes: methylmalonic aciduria and homocystinuria type cblC (3); congenital intrinsic factor deficiency (1); transcobalamin II deficiency (1); pernicious anemia (1)
Evidence codes: IAGP association of genotype and phenotype; IEA electronic annotation; IEP expression pattern

Associated genes (10):
- CBS (cystathionine beta-synthase): marker via orthology, IEA based on Cbs (Rno)
- PON1 (paraoxonase 1): marker, IEP PMID:22568797
- TCN2 (transcobalamin 2): implicated via orthology, IEA based on tcn2 (Dre)
- CFL1 (cofilin 1): marker via orthology, IEA based on Cfl1 (Rno)
- CALR (calreticulin): marker via orthology, IEA based on Calr (Rno)
- ABCD4 (ATP binding cassette subfamily D member 4): implicated via orthology, IEA based on abcd4 (Dre)
- FUT2 (fucosyltransferase 2 (H blood group)): implicated, IAGP
- MTR (5-methyltetrahydrofolate-homocysteine methyltransferase): marker via orthology, IEA based on Mtr (Rno)
- CD40LG (CD40 ligand): implicated via orthology, IEA based on Cd40lg (Rno)
- GPX3 (glutathione peroxidase 3): marker, IEP PMID:11115425

Further genes annotated to more specific terms (4):
- CBLIF (cobalamin binding intrinsic factor)
- MMACHC (metabolism of cobalamin associated C)
- PRDX1 (peroxiredoxin 1)
- THAP11 (THAP domain containing 11)
